GO term: transcription-coupled nucleotide-excision repair
Species: Candida albicans SC5314
Database: Gene Ontology annotations
Description: The nucleotide-excision repair process that carries out preferential repair of DNA lesions on the actively transcribed strand of the DNA duplex. In addition, the transcription-coupled nucleotide-excision repair pathway is required for the recognition and repair of a small subset of lesions that are not recognized by the global genome nucleotide excision repair pathway.
Identifier: GO:0006283
Synonyms: TC-NER; transcription-coupled NER; transcription-coupled repair
Parent terms: is a nucleotide-excision repair
Aspect: biological process
Evidence codes: IBA biological aspect of ancestor; IEA electronic annotation

Genes annotated directly (4):
- CAALFM_C302770CA (uncharacterized protein): acts upstream of or within, IEA | involved in, IBA
- CAALFM_C207200WA (DNA-directed RNA polymerase II core subunit): involved in, IBA
- CAALFM_CR07910CA (DNA-dependent ATPase): involved in, IBA
- CAALFM_CR10000CA (uncharacterized protein): acts upstream of or within, IEA
